microRNA: hsa-miR-4739
Species: Homo sapiens
Database: ENCORI (starBase), predicted sites supported by Argonaute CLIP-seq

Targets (1712):
ABCA2 ABCB8 ABCD1 ABL2 AC004687.2 AC004997.1 AC009879.3 AC010422.8 AC011511.4 AC012184.2 AC020915.4 AC022384.1 AC025165.3 AC026954.2 AC106886.5 AC120057.2 AC126283.1 AC132217.2 AC137834.1 AC244197.3 ACTB ACTR1A ACTR1B ACVR1B ACVR2A
ADAM19 ADAMTS12 ADAMTS4 ADAMTSL1 ADAR ADARB1 ADCY9 ADGRE5 ADGRG1 ADGRL1 ADGRL2 ADIPOR1 ADIPOR2 ADISSP ADO AEN AF241726.1 AFAP1 AFF1 AFF4 AFMID AGAP2 AGAP3 AGFG2 AGO1
AGO2 AGPAT3 AGPS AHCY AHCYL2 AHDC1 AHSA1 AIF1L AIMP2 AJUBA AK2 AKAP1 AKR7A2 AKT2 AL031708.1 AL121758.1 AL139011.2 AL353671.1 AL358472.7 AL391628.1 ALDH2 ALG2 ALG3 ALG8 ALPK3
AMER1 AMIGO3 AMMECR1 AMOTL1 ANKFY1 ANKRD33B ANKRD40 ANKRD52 ANO7 ANTXR2 AP000781.2 AP000944.5 AP001931.2 AP002748.5 AP1G1 AP1M1 AP1S1 AP1S2 AP2M1 AP5S1 APBA2 APBB1 APH1A API5 APLN
APPL2 AR ARCN1 AREL1 ARF3 ARFGAP1 ARFGEF2 ARHGAP1 ARHGAP19 ARHGAP24 ARHGDIB ARHGEF11 ARHGEF40 ARHGEF6 ARID1A ARIH1 ARL1 ARL10 ARL4A ARL4C ARL5A ARL6IP1 ARL8A ARMC5 ARMH3
ARNT ARPC2 ARPC4 ASB1 ASCC3 ASPA ASXL2 ATF6 ATF7 ATF7IP ATG4D ATN1 ATP11B ATP13A3 ATP1B2 ATP2A3 ATP2C1 ATP6AP1 ATP6V0B ATP6V0D1 ATP6V1A ATP6V1B2 ATP6V1C1 ATP9A ATPAF1
ATXN1 ATXN1L ATXN2 ATXN2L ATXN7L3 ATXN7L3B AURKA AURKB B4GALT1 B4GALT3 B4GALT6 BACE2 BACH1 BAHD1 BAIAP2L1 BAK1 BARD1 BARX2 BAZ1A BAZ1B BAZ2A BBS1 BCAT2 BCDIN3D BCL2L1
BCL2L11 BCL2L13 BCL2L2-PABPN1 BCL7A BCL9L BCORL1 BEND4 BICDL1 BIRC5 BLTP3A BMP1 BMP2 BMPR2 BRMS1L BRWD1 BSDC1 BSN BST2 BTBD19 BTF3L4 BTG2 BTN2A2 BTRC C14orf132 C19orf47
C1orf198 C20orf96 C22orf39 C2CD2L C4orf46 C6orf89 CA12 CACNG7 CACUL1 CADM1 CALCOCO1 CALR CAMK1D CAMK2N1 CAMSAP1 CAMTA2 CANT1 CAPN15 CAPRIN1 CAPZB CARD19 CASC3 CASP2 CASTOR1 CAVIN3
CBL CBX2 CBX5 CBX6 CCDC120 CCDC47 CCDC6 CCDC97 CCDC9B CCL22 CCL7 CCND2 CCND3 CCNI CCNT1 CCNYL1 CCSAP CD109 CD164 CD276 CD2BP2 CD34 CD44 CD93 CDC25B
CDC27 CDC42BPA CDC42BPB CDC42EP1 CDC42EP2 CDC42EP4 CDC42SE1 CDC73 CDCA5 CDCA8 CDH13 CDK12 CDK14 CDK2AP2 CDR2L CDS2 CDYL2 CEBPA CEBPB CELF1 CEMIP CENPB CENPM CENPO CENPV
CENPX CEP170 CEP170B CEP55 CEP68 CERCAM CERK CERS2 CES2 CFL1 CFL2 CFLAR CGN CGNL1 CHD8 CHDH CHORDC1 CHRNE CHST1 CHST14 CHTF8 CIPC CITED2 CIZ1 CKAP4
CLASP1 CLCN3 CLCN6 CLCN7 CLN8 CLUH CMIP CMTM4 CNNM2 CNOT12 CNOT6L CNOT7 CNOT9 CNP CNTN2 COASY COL18A1 COL1A1 COL27A1 COL2A1 COL3A1 COL5A1 COL6A1 COMMD7 COPS7B
COPZ1 COQ8A COQ9 CPA4 CPSF7 CPT1A CRAMP1 CREB3L1 CREB3L2 CREB5 CREBL2 CRIPT CRTC2 CRY2 CS CSDC2 CSDE1 CSF1 CSK CSNK1D CSNK1G1 CSNK1G2 CSRNP2 CSRP2 CST3
CTC1 CTCF CTDNEP1 CTDSP1 CTDSP2 CTDSPL2 CTNND1 CTSB CTSC CTSD CTXN1 CUEDC1 CUL1 CUX1 CXCL16 CYB561D1 CYB5B CYB5R3 CYLD CYP26B1 CYTH3 DAB1 DAB2 DAZAP2 DBN1
DCAF11 DCAF7 DCAF8 DCP2 DCTN4 DDA1 DDAH1 DDX17 DDX18 DDX19A DENND5A DERPC DES DESI1 DGKH DGKI DHCR24 DHDDS DHX15 DIP2A DIXDC1 DLG2 DLG3 DLGAP4 DLST
DMAC2L DMWD DNA2 DNAAF10 DNAJA2 DNAJB12 DNAJC5 DNAJC8 DNM3 DNMT3A DOCK5 DOCK6 DPYSL2 DSE DSEL DST DTX4 DUSP16 DUSP3 DUSP4 DUSP5 DUSP6 DUSP7 DYNLL2 EAF1
ECE1 ECT2 EEF1AKMT3 EFHC1 EFHD1 EFHD2 EFNA3 EFNB1 EFNB2 EFTUD2 EGR1 EHBP1 EHD2 EHD4 EI24 EIF1 EIF1AD EIF2S3 EIF4EBP2 ELF3 ELF4 ELK1 ELL ELMO1 ELOA
ELOVL2 ELOVL6 EMC10 EMP1 EMP2 EMP3 ENG ENOX2 ENTPD5 EPAS1 EPB41L1 EPN1 ERF ERG28 ERLIN2 ERMP1 ERO1A ERV3-1 ERVK3-1 ESRRG ESYT2 ETS2 EXT2 EXTL3 EYA3
FADS2 FAM117A FAM168B FAM171A1 FAM174C FAM222B FAM234A FAM234B FAM43A FAM53B FAM53C FAR1 FBLIM1 FBN2 FBXO10 FBXO28 FBXO31 FBXO42 FBXO45 FBXO46 FEM1A FGD6 FGF2 FGFR1 FGR
FHIP1B FJX1 FKBP10 FKBP1A FKBP1C FLOT2 FLRT2 FMNL3 FN1 FNDC3B FOSL1 FOSL2 FOXK1 FOXO1 FOXP4 FOXRED2 FRMD6 FRMD8 FRS2 FSCN1 FTO FZD7 G3BP1 G6PC3 GABARAP
GABARAPL1 GART GATA4 GATAD2B GDA GDF11 GFOD1 GFPT1 GGA3 GIMAP6 GINS1 GIPC1 GJB1 GLB1 GLE1 GLIS3 GLYR1 GMPPB GNAI2 GNAQ GNG4 GOLGA1 GOLGA8A GOLM2 GOT2
GPC3 GPCPD1 GPD2 GPI GPR107 GPRC5A GPSM1 GRB10 GRB2 GRN GRSF1 GRWD1 GSK3A GSK3B GTF2A1 GTF2E1 GTF2F1 GTPBP2 GTSE1 H1-0 H2AZ2 H6PD HADHA HAND1 HAPSTR1
HCFC1 HDAC5 HDLBP HECTD3 HECTD4 HEPACAM HERC1 HERC3 HGH1 HGS HGSNAT HHIP HIC2 HIF1AN HIF3A HIP1 HIPK1 HIPK2 HK1 HLA-DRB1 HM13 HMGA1 HMGA2 HMGN2 HMGXB4
HMMR HMX3 HNF4A HNRNPA2B1 HNRNPDL HNRNPF HNRNPU HNRNPUL1 HOXA10 HOXA9 HOXB13 HOXB8 HOXB9 HOXC10 HOXC11 HOXC8 HPCAL1 HPS4 HPS5 HS2ST1 HSD17B12 HSPG2 HTT HUWE1 HYAL2
HYOU1 IDH1 IDS IER2 IFFO2 IGBP1 IGDCC3 IGF1R IGF2 IGF2BP1 IGF2BP2 IGFBP4 IGFBP5 IGKC IGSF3 IGSF8 IKBKE IKZF2 IKZF4 IL10 IL17RD IL1R1 IL2RB IL2RG IL6R
IL6ST IMPDH1 INAFM1 ING5 INO80D INPP5A INPPL1 INSR IPO8 IPPK IQGAP1 IQSEC1 IQSEC2 IRF1 IRF2BP1 IRF2BPL IRF4 IRS2 ITCH ITGA5 ITGA8 ITM2C ITPR3 JADE2 JAG1
JARID2 JCAD JMJD4 JMJD8 JPH4 JUNB KANK2 KAT6A KCNC4 KCNIP2 KCNJ10 KCTD10 KCTD15 KCTD19 KCTD20 KCTD7 KDM2A KDM3A KDM5A KDM5B KDM5C KHNYN KIAA0319L KIAA0513 KIAA1191
KIAA1217 KIAA1549L KIAA1671 KIF11 KIF1A KIF1B KIF26B KIF3B KIF5A KLC2 KLF3 KLF6 KLHDC4 KLHL15 KLHL21 KLHL22 KLHL9 KLK4 KMT2A KMT2D KPNA6 KRAS KRT80 L1CAM LAD1
LAMC1 LASP1 LBH LCLAT1 LCP1 LDB1 LDLRAD3 LEMD3 LETM1 LIFR LIMD2 LIMK1 LIMS2 LITAF LMAN1 LMNA LMNB2 LMTK2 LNPEP LNPK LONRF2 LPP LPXN LRATD2 LRCH4
LRFN4 LRP1 LRP10 LRP12 LRRC10 LRRC14 LRRC58 LRRC59 LRRC8A LSAMP LSS LTBR LUZP1 LYNX1 LYSMD1 MADD MAFF MAFG MAML1 MAP1LC3B MAP2K3 MAP3K9 MAP4 MAPKAPK2 MAPRE1
MAPRE3 MARCHF3 MARCHF6 MARCKSL1 MARK2 MARS1 MARVELD1 MAT2A MATCAP1 MAX MBD3 MBD6 MBP MCAM MCCC2 MCL1 MCUR1 MDK MED1 MED13L MED26 MED29 MEF2D MEGF9 MEPCE
METTL21A MFGE8 MGAT1 MGLL MICAL2 MICALL1 MIDEAS MIDN MIER3 MIGA2 MIMS1 MKNK2 MLEC MLST8 MLXIP MMGT1 MMP14 MMP15 MMP2 MMRN2 MNT MON1B MORC4 MORN4 MPC1
MPDU1 MPHOSPH9 MPP2 MPZL1 MRE11 MRPL19 MSC MSI1 MSI2 MSN MSX2 MTA2 MTMR12 MTMR3 MTPN MTR MTSS1 MTURN MTUS1 MXD1 MXD4 MYADM MYCT1 MYH10 MYH9
MYO18A MYO1C MYO5A MYO9B MYPOP MYRF N4BP1 N4BP3 NAA10 NAA30 NAA50 NACC1 NACC2 NAP1L3 NAT14 NAT9 NAV2 NBL1 NCEH1 NCKIPSD NCLN NCOA3 NCOA6 NCOR2 NCSTN
NDRG1 NDUFA10 NDUFA13 NDUFB5 NDUFS1 NDUFS7 NECTIN1 NEMP1 NEU3 NEURL4 NFAT5 NFIB NFIX NFYC NHERF1 NHLRC2 NHLRC3 NHSL1 NHSL3 NIBAN2 NINJ1 NIPAL2 NIPSNAP1 NISCH NKD1
NKIRAS2 NLGN2 NLGN3 NLRP1 NME1 NOC2L NOL4L NOTCH2 NOTCH3 NOVA2 NPDC1 NPLOC4 NPM3 NPNT NPTX1 NR1D1 NR1D2 NR1H2 NR3C1 NR6A1 NRARP NRBP2 NREP NRF1 NRGN
NRIP3 NRN1 NRSN2 NRXN1 NSG2 NSL1 NSMF NTMT1 NUDT3 NUFIP2 NUMB NUP210 NUP98 NUS1 NUTF2 NXF1 NYNRIN OAF OAS3 OGDH OGG1 OGT OLFML2A ONECUT2 ONECUT3
ORAI1 ORMDL3 OSBPL3 OTUD7B OTX1 P4HB PA2G4 PABIR1 PABPN1 PACS1 PAFAH1B1 PAICS PAK2 PAK3 PALM PAPOLA PAQR8 PARP9 PAWR PAX9 PBX3 PBXIP1 PCBD1 PCDH1 PCDH9
PCDHGA1 PCDHGA10 PCDHGA11 PCDHGA12 PCDHGA2 PCDHGA3 PCDHGA4 PCDHGA5 PCDHGA6 PCDHGA7 PCDHGA8 PCDHGA9 PCDHGB1 PCDHGB2 PCDHGB3 PCDHGB4 PCDHGB5 PCDHGB6 PCDHGB7 PCDHGC3 PCDHGC4 PCDHGC5 PCGF2 PCIF1 PCSK9
PCYT1A PDE7A PDGFA PDGFB PDK3 PDLIM1 PDLIM5 PDPK1 PDPR PDXK PEA15 PEDS1-UBE2V1 PEF1 PEX11B PEX19 PEX26 PFDN1 PFN1 PGAM1 PGAM5 PGAP6 PGM3 PGP PHACTR2 PHACTR4
PHB2 PHF23 PI4KB PIGQ PIGS PIK3C2A PIK3CD PIM1 PIN1 PIP4K2A PIP4P1 PKD1 PKDCC PLA2G12A PLAGL2 PLAT PLCXD1 PLEK PLEKHB2 PLEKHH3 PLLP PLPP6 PLPPR2 PLXNA1 PLXNA2
PMEPA1 PMM2 PMP22 PNMA2 PNN PNPLA6 PNPO PNRC1 PODXL PODXL2 POGK POLD3 POLDIP3 POLE3 POLK POLR2E POLR2M POM121 POM121C POMT2 POPDC1 POU2AF1 POU2F1 POU2F2 PPARA
PPARD PPIL2 PPL PPM1A PPM1F PPM1L PPP1CB PPP1R12B PPP1R15B PPP1R16A PPP1R26 PPP2CA PPP2R1A PPP2R5A PPP2R5D PPP4R1 PPP4R3B PPP6C PRAG1 PRDX5 PREB PRELP PREPL PREX1 PRKAA1
PRKAA2 PRKACA PRKAR1A PRKCA PRKCSH PRLR PRMT2 PRMT2IP PRMT6 PROM2 PROSER1 PROSER3 PROX1 PRPF3 PRR14L PRRT2 PRRX1 PRXL2A PSAP PSD3 PSKH1 PSMD10 PSMD11 PSMD9 PSME3
PSMG3 PTAR1 PTBP1 PTCH1 PTEN PTGES PTGES2 PTK2 PTMS PTP4A2 PTPA PTPN1 PTPN11 PTPN23 PTPN9 PTPRF PTTG1IP PYCR1 PYCR3 QKI R3HDM2 RAB10 RAB11B RAB11FIP2 RAB11FIP5
RAB14 RAB1B RAB28 RAB39A RAB3B RAB3D RAB40B RAB5B RAB5C RAB7A RAB8B RABGAP1 RALY RANBP10 RANGAP1 RAP1A RAP1GAP2 RAPGEF1 RASSF5 RAVER1 RBFOX2 RBM12 RBM14-RBM4 RBM15B RBM33
RBM4 RBM42 RBM8A RBMS1 RBPMS2 RCC1 RCC2 RCHY1 RCOR1 RCOR3 REEP4 RELA RERE RETREG2 RFC1 RFFL RFK RFX1 RFX4 RGMA RGMB RGP1 RGS11 RGS3 RGS4
RHBDD2 RHOB RHOC RHOF RHOJ RIGI RIMS3 RLF RNF111 RNF121 RNF144B RNF157 RNF167 RNF216 RNF217 RNF24 RNF38 RNF41 RNF44 RNMT ROCK1 RPH3A RPL36 RPN1 RPRD1A
RPRD2 RPS10-NUDT3 RPS20 RRAGD RRM2 RRP15 RRP1B RTKN RTL6 RTL8A RTN3 RTN4 RUFY2 RUNX1 RUNX1T1 RWDD2B S100A10 S100A16 SALL2 SAMD1 SAMD10 SAMD4A SAMD4B SAMD9L SAPCD2
SAR1B SAT2 SBK1 SBNO1 SCAF1 SCAMP5 SCD SCN3B SCN8A SDC2 SDC3 SDC4 SEC16A SEC31A SEC62 SECISBP2L SELENOI SEMA4G SEMA7A SENP2 SEPTIN11 SEPTIN2 SEPTIN3 SEPTIN7 SEPTIN9
SERP1 SERPINA1 SERPINE1 SERTAD3 SERTAD4 SESN2 SETD1A SETD1B SEZ6L SEZ6L2 SF1 SFMBT2 SFN SFT2D2 SGMS1 SGSH SGTA SH3BGRL3 SH3BP4 SHANK1 SHANK2 SHANK3 SHC1 SHISA5 SHROOM4
SIDT2 SIK1 SIK3 SIPA1L1 SIPA1L3 SIRPA SIRT2 SKI SKP1 SLAMF6 SLC12A9 SLC22A17 SLC22A23 SLC24A2 SLC25A10 SLC25A17 SLC25A23 SLC25A30 SLC25A37 SLC25A40 SLC25A44 SLC27A1 SLC29A2 SLC29A3 SLC29A4
SLC2A14 SLC2A3 SLC2A4 SLC30A7 SLC35A2 SLC35A4 SLC35D4 SLC35E2B SLC38A12 SLC39A1 SLC41A1 SLC43A3 SLC44A1 SLC44A2 SLC4A4 SLC6A17 SLC6A7 SLC7A1 SLC7A11 SLC8A1 SLC9A1 SLC9A8 SLF2 SLMAP SMAD3
SMAD9 SMAP2 SMARCA2 SMARCC1 SMARCC2 SMARCD1 SMC4 SMG6 SMG9 SMOC1 SMPD4 SNAP23 SNAPC3 SNCG SNED1 SNRNP25 SNRNP40 SNRNP70 SNU13 SNX1 SNX11 SNX12 SNX19 SNX27 SNX30
SNX33 SNX8 SOAT1 SOX11 SOX12 SOX13 SOX4 SP2 SP4 SP9 SPATA2 SPECC1L SPIRE1 SPP1 SPPL3 SPRING1 SPRYD3 SPRYD4 SPSB1 SPTBN2 SPTLC1 SPTLC2 SRC SRCAP SRCIN1
SRF SRGAP1 SRL SRP54 SRPRA SRRM4 SRXN1 SS18 SSBP2 SSBP3 SSH1 SSU72 ST3GAL1 STARD4 STARD7 STAT1 STAT3 STAT5B STAU1 STC1 STIM1 STING1 STK25 STK39 STK40
STOM STOX2 STRAP STRN4 STT3A STX17 STX1A STX1B STX3 STX7 STXBP1 SUDS3 SUFU SUMO3 SUN1 SUPT4H1 SURF4 SV2A SVIP SYDE1 SYNGAP1 SYNGR3 SYNJ2 SYNPO SYNPO2L
SYP SYT11 SZRD1 TAB1 TAF12 TAF6 TANC2 TANGO2 TAOK1 TAOK3 TATDN2 TBC1D16 TBC1D20 TBC1D24 TBC1D9B TBL1X TBL2 TBX3 TCEA1 TCF25 TCF3 TCF4 TCF7L2 TEAD3 TEF
TENT5A TET3 TEX261 TFAP2A TFG TGFBR2 TGIF2 TGOLN2 THAP3 THAP6 THBD THBS1 THOC5 THRA THRAP3 THY1 TIMP1 TIMP2 TIMP3 TIPARP TIPE1 TIRAP TJAP1 TK1 TLE3
TMBIM6 TMED5 TMEM121B TMEM127 TMEM138 TMEM164 TMEM167A TMEM18 TMEM184B TMEM203 TMEM237 TMEM238 TMEM248 TMEM256 TMEM41A TMEM63A TMEM80 TMEM94 TMEM97 TMEM98 TMEM9B TMOD3 TMT1A TMX4 TNFAIP2
TNFRSF10B TNFRSF10D TNFRSF18 TNFSF12 TNR TNRC6B TNS1 TOB2 TOMM40 TOMM70 TOP3B TP53 TP53I11 TP53I13 TP53INP1 TP53INP2 TPM3 TPP1 TPRG1L TRAF4 TRAF7 TRAK1 TRAM2 TRAPPC10 TRAPPC14
TRAPPC3 TRIM11 TRIM14 TRIM28 TRIM4 TRIR TRNP1 TRRAP TSC1 TSLIG2 TSPAN14 TSPAN31 TSPAN7 TSPAN9 TSPYL5 TSR2 TTC1 TTC23 TTC33 TTI1 TTPAL TTYH3 TUBA1B TUBB4A TUBG2
TUFT1 TULP3 TXLNA TXLNG TXNDC16 U2AF2 UAP1L1 UBAC2 UBE2A UBE2D3 UBE2G2 UBE2H UBE2I UBE2L3 UBE2N UBE2Q1 UBE2V1 UBE2W UBE2Z UBE3C UBFD1 UBL4A UBN2 UBP1 UBQLN2
UBQLN4 UBR4 UBTD2 UBXN7 UHMK1 ULK1 ULK3 UNC5B UNKL UQCRB URM1 USP22 USP24 USP31 USP36 UTP11 VAMP2 VAPB VAT1 VCP VCPIP1 VEGFA VEZT VGLL4 VIM
VKORC1L1 VPS25 VPS37C VPS72 VSIG10 VSTM2L VWA5A VXN WASF2 WBP2 WDR47 WDR7 WDR83OS WEE1 WIPI1 WIZ WNK1 WNT10B WSB2 WWC3 XIAP XPNPEP3 XPO4 YDJC YPEL4
YTHDC2 YWHAQ Z84488.1 ZBTB18 ZBTB2 ZBTB24 ZBTB34 ZBTB39 ZBTB4 ZBTB40 ZBTB7A ZBTB7B ZC3H12C ZC3H18 ZC3HAV1 ZCCHC3 ZDHHC1 ZDHHC9 ZFHX3 ZFHX4 ZFP36L1 ZFP90 ZFX ZHX1 ZIC2
ZKSCAN1 ZMIZ1 ZMYM3 ZNF142 ZNF185 ZNF22 ZNF275 ZNF286A ZNF319 ZNF346 ZNF362 ZNF384 ZNF385A ZNF444 ZNF445 ZNF451 ZNF496 ZNF512 ZNF516 ZNF566 ZNF592 ZNF609 ZNF687 ZNF689 ZNF70
ZNF703 ZNF76 ZNF780A ZNF8 ZNF827 ZNF831 ZNFX1 ZNRD2 ZSWIM1 ZXDB ZYG11B ZYX
